# DNA topological change

Organism: Homo sapiens
Source: Harmonizome dataset GO Biological Process Annotations 2023
Set type: biological process
Association: gene-biological process associations from curated gene annotations
Measurement: association by literature curation

The process in which a transformation is induced in the topological structure of a double-stranded DNA helix, resulting in a change in linking number. (Gene Ontology, GO_0006265)

Genes (9):
- ERCC3 (ERCC excision repair 3, TFIIH core complex helicase subunit)
- HMGB1 (high mobility group box 1)
- HMGB2 (high mobility group box 2)
- TOP1 (DNA topoisomerase I)
- TOP1MT (DNA topoisomerase I mitochondrial)
- TOP2A (DNA topoisomerase II alpha)
- TOP2B (DNA topoisomerase II beta)
- TOP3A (DNA topoisomerase III alpha)
- TOP3B (DNA topoisomerase III beta)

Link: http://amigo.geneontology.org/amigo/term/GO_0006265
